Organism: Arabidopsis thaliana
Source: Gene Ontology annotations
Aspect: molecular function
Evidence codes: IDA direct assay

Genes annotated directly (1):
- AKR2 (ankyrin repeat-containing protein 2): enables, IDA PMID:25203210

GO term: glycolipid binding
Binding to a glycolipid, any compound containing one or more monosaccharide residues bound by a glycosidic linkage to a hydrophobic group such as an acylglycerol, a sphingoid, a ceramide (N-acylsphingoid) or a prenyl phosphate.
Identifier: GO:0051861
Parent terms: is a lipid binding; is a carbohydrate derivative binding
